Hailey-Hailey disease
Mus musculus, Alliance of Genome Resources disease annotations

A pemphigus that is characterized by recurring blistering most commonly occurring in the folds of the skin, particularly the groin and axillary regions, and has material basis in mutations in the ATP2C1 gene that result in loss of adhesion within the skin. Other sites of the body, such as the neck, perianal, and submammary regions, may likewise be affected.

Identifier: DOID:0050429
Synonyms: ATP2C1-RELATED CONDITION; ATP2C1-RELATED DISORDERS; BCPM; benign chronic pemphigus; benign familial pemphigus; familial benign chronic pemphigus
Parent terms: is a autosomal dominant disease; is a Genetic Skin Diseases; is a pemphigus
Evidence codes: IEA electronic annotation; TAS traceable author statement

Associated genes (6):
- Atp2b1 (ATPase, Ca++ transporting, plasma membrane 1): implicated via orthology, IEA based on PMC1 (Sce)
- Atp2b2 (ATPase, Ca++ transporting, plasma membrane 2): implicated via orthology, IEA based on PMC1 (Sce)
- Atp2b3 (ATPase, Ca++ transporting, plasma membrane 3): implicated via orthology, IEA based on PMC1 (Sce)
- Atp2b4 (ATPase, Ca++ transporting, plasma membrane 4): implicated via orthology, IEA based on PMC1 (Sce)
- Atp2c1 (ATPase, Ca++-sequestering): implicated via orthology, IEA based on ATP2C1 (Hsa), PMR1 (Sce)
- Atp2c2 (ATPase, Ca++ transporting, type 2C, member 2): implicated via orthology, IEA based on PMR1 (Sce)

Shown not to apply (1):
- Atp2c1 : not implicated, TAS (Atp2c1<tm1Ges>) PMID:17597066
